Breast_Zucchi04_50genesup-up-regulated_INV_MET
Homo sapiens, GeneSigDB

Table 2. Selection of the 50 genes most up-regulated in the INV and/or MET libraries with respect to the Br_N library from normal mammary epithelium

Tissue: Breast
Study organism: Human
Platform: SAGE
Source paper: PMID 15608061, Table21

Genes (40):
ADNP, AHCY, ANKRD10, CAP1, CCN2, CCNA2, CCT5, CYFIP1, DGKQ, DHX9, DUSP23, EDN2, ENO1, FN1, FSCN1, GNG11, H2AZ1, HIF1A, HMGA1, HMGB1, HSPA8, IFITM3, IGFBP4, LDHA, NME1,
NNMT, PPIA, PTMA, PTPN1, RACK1, RPN2, SAE1, SNCAIP, SRCAP, TGFA, TPT1, TRAP1, UBA52, YKT6, YWHAZ
